Fscn1
Mus musculus, miEAA, NPInter mature

microRNAs (10):
mmu-miR-759 mmu-miR-582-3p mmu-miR-203-3p mmu-miR-145b mmu-miR-101a-3p mmu-miR-425-3p mmu-miR-193a-3p mmu-miR-145a-3p mmu-miR-489-3p mmu-miR-1947-5p
